GOBP_FOREBRAIN_GENERATION_OF_NEURONS
Homo sapiens, MSigDB 2026.2.Hs, GO biological process

forebrain generation of neurons

Exact source: GO:0021872

Members (42):
SEMA3E, OPHN1, CSF1R, ADAT2, RAPGEF2, TBR1, DRD2, DCT, ADAT3, BMP2, BLOC1S2, C21orf91, NDNF, SHANK3, EOMES, DRD1, PAFAH1B1, HES1, ATP7A, PLXNA1, PROX1, TOX, OGDH, NRP2, ASCL1,
ZMIZ1, UQCRQ, LHX8, FGFR2, METTL14, B2M, DISC1, PLXNA3, SIN3A, METTL3, NRP1, INHBA, SCYL2, LHX6, CHD5, ZSWIM6, FGF8
